Pathway: Amino acid transport across the plasma membrane
Species: Rattus norvegicus
Database: Reactome, Enrichment Map gene sets
Identifier: 10185243
Note: members projected from human orthologs

Genes (32):
- Slc16a10 (solute carrier family 16 member 10)
- Slc1a4 (solute carrier family 1 member 4)
- Slc1a5 (solute carrier family 1 member 5)
- Slc25a29 (solute carrier family 25 member 29)
- Slc36a1 (solute carrier family 36 member 1)
- Slc36a2 (solute carrier family 36 member 2)
- Slc36a4 (solute carrier family 36 member 4)
- Slc38a1 (solute carrier family 38, member 1)
- Slc38a2 (solute carrier family 38, member 2)
- Slc38a3 (solute carrier family 38, member 3)
- Slc38a4 (solute carrier family 38, member 4)
- Slc38a5 (solute carrier family 38, member 5)
- Slc3a1 (solute carrier family 3 member 1)
- Slc3a2 (solute carrier family 3 member 2)
- Slc43a1 (solute carrier family 43 member 1)
- Slc43a2 (solute carrier family 43 member 2)
- Slc6a12 (solute carrier family 6 member 12)
- Slc6a14 (solute carrier family 6 member 14)
- Slc6a15 (solute carrier family 6 member 15)
- Slc6a18 (solute carrier family 6 member 18)
- Slc6a19 (solute carrier family 6 member 19)
- Slc6a20a (solute carrier family 6 member 20a)
- Slc6a6 (solute carrier family 6 member 6)
- Slc7a1 (solute carrier family 7 member 1)
- Slc7a10 (solute carrier family 7 member 10)
- Slc7a11 (solute carrier family 7 member 11)
- Slc7a3 (solute carrier family 7 member 3)
- Slc7a5 (solute carrier family 7 member 5)
- Slc7a6 (solute carrier family 7 member 6)
- Slc7a7 (solute carrier family 7 member 7)
- Slc7a8 (solute carrier family 7 member 8)
- Slc7a9 (solute carrier family 7 member 9)
